# stroke

Organism: Homo sapiens
Source: Alliance of Genome Resources disease annotations
Evidence codes: IAGP association of genotype and phenotype; IDA direct assay; IEA electronic annotation; IEP expression pattern; IMP mutant phenotype

A cerebrovascular disease that is characterized by disruption of blood flow to the brain resulting in damage to brain cells due to a lack of oxygen.

Associated genes (147):
- ABCC8 (ATP binding cassette subfamily C member 8): implicated, IMP PMID:17673715
- ACAN (aggrecan): implicated via orthology, IEA based on Acan (Rno)
- ACE (angiotensin I converting enzyme): implicated, IMP PMID:15256675 | implicated via orthology, IEA based on Ace (Rno)
- ACHE (acetylcholinesterase (Yt blood group)): marker, IEP PMID:20464061
- ADAMTS12 (ADAM metallopeptidase with thrombospondin type 1 motif 12): implicated, IAGP PMID:22990015
- ADAMTS2 (ADAM metallopeptidase with thrombospondin type 1 motif 2): implicated, IAGP PMID:22990015
- ADIPOQ (adiponectin, C1Q and collagen domain containing): marker, IEP PMID:20047566
- ADM (adrenomedullin): marker via orthology, IEA based on Adm (Rno)
- AGER (advanced glycosylation end-product specific receptor): implicated, IAGP PMID:16728681 | implicated via orthology, IEA based on Ager (Rno)
- AGT (angiotensinogen): implicated, IAGP PMID:11754397; IAGP PMID:17299437
- AGTR2 (angiotensin II receptor type 2): implicated via orthology, IEA based on Agtr2 (Rno)
- AGXT2 (alanine--glyoxylate aminotransferase 2): implicated, IAGP PMID:25245031
- AHSG (alpha 2-HS glycoprotein): marker, IEP PMID:19029462
- ALB (albumin): marker, IEP PMID:8291969
- ALDOC (aldolase, fructose-bisphosphate C): marker, IEP PMID:17053973
- ALOX5AP (arachidonate 5-lipoxygenase activating protein): marker via orthology, IEA based on Alox5ap (Rno) | implicated, IAGP PMID:19373490
- ANGPT1 (angiopoietin 1): marker via orthology, IEA based on Angpt1 (Rno)
- ANGPT2 (angiopoietin 2): marker via orthology, IEA based on Angpt2 (Rno)
- APOD (apolipoprotein D): marker via orthology, IEA based on Apod (Rno)
- APOH (apolipoprotein H): implicated, IDA PMID:14595478
- ASCL1 (achaete-scute family bHLH transcription factor 1): implicated via orthology, IEA based on Ascl1 (Rno)
- AVP (arginine vasopressin): marker, IEP PMID:15897635
- BCHE (butyrylcholinesterase): marker, IEP PMID:20464061
- BDNF (brain derived neurotrophic factor): marker via orthology, IEA based on Bdnf (Rno)
- BMP4 (bone morphogenetic protein 4): implicated via orthology, IEA based on Bmp4 (Rno)
- C1orf167 (chromosome 1 open reading frame 167): implicated, IAGP PMID:31175347
- CASP2 (caspase 2): marker via orthology, IEA based on Casp2 (Rno)
- CASP3 (caspase 3): marker via orthology, IEA based on Casp3 (Rno)
- CAST (calpastatin): implicated via orthology, IEA based on Cast (Rno)
- CCL2 (C-C motif chemokine ligand 2): implicated, IAGP PMID:15308783 | marker via orthology, IEA based on Ccl2 (Rno)
- CD40 (CD40 molecule): marker, IEP PMID:20456428
- CD44 (CD44 molecule (IN blood group)): marker via orthology, IEA based on Cd44 (Rno)
- CD63 (CD63 molecule): marker, IEP PMID:19233449
- CFH (complement factor H): marker via orthology, IEA based on Cfh (Rno)
- COL4A1 (collagen type IV alpha 1 chain): implicated, IAGP PMID:16374828
- COL4A2 (collagen type IV alpha 2 chain): implicated, IAGP PMID:28954878
- CSF3 (colony stimulating factor 3): implicated, IDA PMID:17656664
- CSPG4 (chondroitin sulfate proteoglycan 4): marker via orthology, IEA based on Cspg4 (Rno)
- CTNNB1 (catenin beta 1): marker, IEP PMID:18241848
- CXCL1 (C-X-C motif chemokine ligand 1): marker via orthology, IEA based on Cxcl1 (Rno)
- CXCL2 (C-X-C motif chemokine ligand 2): marker via orthology, IEA based on Cxcl1 (Rno)
- CXCL3 (C-X-C motif chemokine ligand 3): marker via orthology, IEA based on Cxcl1 (Rno)
- CYP11B2 (cytochrome P450 family 11 subfamily B member 2): implicated, IAGP PMID:15894891
- EDNRA (endothelin receptor type A): implicated via orthology, IEA based on Ednra (Rno)
- ENPP1 (ectonucleotide pyrophosphatase/phosphodiesterase 1): implicated, IAGP PMID:23422753
- EPHX2 (epoxide hydrolase 2): implicated via orthology, IEA based on Ephx2 (Rno) | implicated, IAGP PMID:18323494; IAGP PMID:20065888
- ERBB4 (erb-b2 receptor tyrosine kinase 4): marker via orthology, IEA based on Erbb4 (Rno)
- ESR2 (estrogen receptor 2): implicated via orthology, IEA based on Esr2 (Rno)
- F12 (coagulation factor XII): implicated, IAGP PMID:15232129
- F13A1 (coagulation factor XIII A chain): implicated, IAGP PMID:11692020
- F2 (coagulation factor II, thrombin): implicated, IMP PMID:21512172
- F8 (coagulation factor VIII): marker, IEP PMID:15202164
- FABP2 (fatty acid binding protein 2): implicated, IAGP PMID:10946885
- FCGR2A (Fc gamma receptor IIa): implicated, IAGP PMID:19357503; IAGP PMID:20034444
- FGB (fibrinogen beta chain): implicated, IAGP PMID:18278190; IAGP PMID:24107890
- FGG (fibrinogen gamma chain): implicated, IAGP PMID:18278190
- GAS6 (growth arrest specific 6): implicated, IAGP PMID:15108283
- GFAP (glial fibrillary acidic protein): marker, IEP PMID:19959621
- GFRA1 (GDNF family receptor alpha 1): marker via orthology, IEA based on Gfra1 (Rno)
- GPX3 (glutathione peroxidase 3): marker, IEP PMID:10446087
- GSTM1 (glutathione S-transferase mu 1): implicated, IAGP PMID:23590899
- HDAC1 (histone deacetylase 1): marker via orthology, IEA based on Hdac1 (Rno)
- HDAC2 (histone deacetylase 2): marker, IEP PMID:31465536 | marker via orthology, IEA based on Hdac2 (Rno)
- HDAC4 (histone deacetylase 4): marker via orthology, IEA based on Hdac4 (Rno)
- HGF (hepatocyte growth factor): implicated via orthology, IEA based on Hgf (Rno)
- HLA-DQA1 (major histocompatibility complex, class II, DQ alpha 1): implicated, IAGP PMID:11798899
- HLA-DQB1 (major histocompatibility complex, class II, DQ beta 1): implicated, IAGP PMID:12373032
- HLA-DRB1 (major histocompatibility complex, class II, DR beta 1): implicated, IAGP PMID:12373032
- HMGCR (3-hydroxy-3-methylglutaryl-CoA reductase): implicated, IMP PMID:16316970 | implicated via orthology, IEA based on Hmgcr (Rno)
- HMOX1 (heme oxygenase 1): implicated, IDA PMID:14753445
- HP (haptoglobin): implicated, IAGP PMID:24567965 | marker, IEP PMID:12468764
- HSPA1B (heat shock protein family A (Hsp70) member 1B): implicated, IAGP PMID:15992611
- ICAM1 (intercellular adhesion molecule 1): implicated via orthology, IEA based on Icam1 (Rno)
- IFNG (interferon gamma): marker, IEP PMID:31465536
- IGF1 (insulin like growth factor 1): marker, IEP PMID:16882751 | marker via orthology, IEA based on Igf1 (Rno)
- IGF1R (insulin like growth factor 1 receptor): implicated, IAGP PMID:18477064
- IL10 (interleukin 10): implicated via orthology, IEA based on Il10 (Rno)
- IL18 (interleukin 18): marker via orthology, IEA based on Il18 (Rno)
- IL1RN (interleukin 1 receptor antagonist): implicated, IDA PMID:22781338
- IL4 (interleukin 4): marker, IEP PMID:31465536
- IL4R (interleukin 4 receptor): marker, IEP PMID:24386991 | implicated, IAGP PMID:14615367
- IL6 (interleukin 6): implicated, IAGP PMID:14512079
- ITGA2 (integrin subunit alpha 2): implicated, IAGP PMID:25207168
- ITGA2B (integrin subunit alpha 2b): implicated via orthology, IEA based on Itga2b (Rno)
- ITGAM (integrin subunit alpha M): implicated via orthology, IEA based on Itgam (Rno)
- ITGB3 (integrin subunit beta 3): implicated via orthology, IEA based on Itgb3 (Rno) | implicated, IAGP PMID:20846430
- JAK2 (Janus kinase 2): implicated via orthology, IEA based on Jak2 (Rno)
- KDR (kinase insert domain receptor): implicated via orthology, IEA based on Kdr (Rno)
- KIF6 (kinesin family member 6): implicated, IAGP PMID:19752551
- KL (klotho): implicated, IAGP PMID:15677572
- KNG1 (kininogen 1): implicated, IAGP PMID:26159646
- LCN2 (lipocalin 2): marker, IEP PMID:24916903
- LDLR (low density lipoprotein receptor): implicated, IAGP PMID:19589204
- LIF (LIF interleukin 6 family cytokine): marker, IEP PMID:18042242 | marker via orthology, IEA based on Lif (Rno)
- LPA (lipoprotein(a)): implicated, IAGP PMID:18775538
- MAPK8 (mitogen-activated protein kinase 8): implicated via orthology, IEA based on Mapk8 (Rno)
- MIF (macrophage migration inhibitory factor): marker, IEP PMID:19131653 | marker via orthology, IEA based on Mif (Rno)
- MIR494 (microRNA 494): marker, IEP PMID:31465536
- MMP1 (matrix metallopeptidase 1): implicated, IDA PMID:11720009
- MMP2 (matrix metallopeptidase 2): marker, IEP PMID:16599837 | marker via orthology, IEA based on Mmp2 (Rno)
- MMP3 (matrix metallopeptidase 3): marker via orthology, IEA based on Mmp3 (Rno)
- MMP9 (matrix metallopeptidase 9): implicated, IDA PMID:16690896 | marker via orthology, IEA based on Mmp9 (Rno)
- MTHFR (methylenetetrahydrofolate reductase): implicated, IAGP PMID:15652605
- MYH15 (myosin heavy chain 15): implicated, IAGP PMID:19752551
- NDFIP1 (Nedd4 family interacting protein 1): marker via orthology, IEA based on Ndfip1 (Rno)
- NDUFC2 (NADH:ubiquinone oxidoreductase subunit C2): implicated, IAGP PMID:26888427 | implicated via orthology, IEA based on Ndufc2 (Rno)
- NDUFC2-KCTD14 (NDUFC2-KCTD14 readthrough): implicated via orthology, IEA based on Ndufc2 (Rno)
- NEDD4L (NEDD4 like E3 ubiquitin protein ligase): marker via orthology, IEA based on Nedd4l (Rno)
- NEFL (neurofilament light chain): marker, IEP PMID:29967576
- NGF (nerve growth factor): implicated via orthology, IEA based on Ngf (Rno)
- NOS1 (nitric oxide synthase 1): implicated via orthology, IEA based on Nos1 (Rno)
- NOS2 (nitric oxide synthase 2): marker via orthology, IEA based on Nos2 (Rno)
- NOS3 (nitric oxide synthase 3): marker via orthology, IEA based on Nos3 (Rno) | implicated, IAGP PMID:25263931
- NOSTRIN (nitric oxide synthase trafficking): marker via orthology, IEA based on Nostrin (Rno)
- NPPA (natriuretic peptide A): implicated, IAGP PMID:10525492; IAGP PMID:15017020; IAGP PMID:25452597
- NPY1R (neuropeptide Y receptor Y1): implicated via orthology, IEA based on Npy1r (Rno)
- NR3C1 (nuclear receptor subfamily 3 group C member 1): implicated via orthology, IEA based on Nr3c1 (Rno)
- NTRK2 (neurotrophic receptor tyrosine kinase 2): marker via orthology, IEA based on Ntrk2 (Rno)
- PAK1 (p21 (RAC1) activated kinase 1): marker, IEP PMID:17997827
- PDE4D (phosphodiesterase 4D): implicated, IAGP PMID:14517540; IAGP PMID:16675738; IAGP PMID:16825591; 1 more | marker via orthology, IEA based on Pde4d (Rno)
- PDE5A (phosphodiesterase 5A): implicated via orthology, IEA based on Pde5a (Rno)
- PDGFRA (platelet derived growth factor receptor alpha): marker via orthology, IEA based on Pdgfra (Rno)
- PLA2G7 (phospholipase A2 group VII): marker, IEP PMID:19644070
- PLAT (plasminogen activator, tissue type): marker, IEP PMID:17689411 | implicated, IDA PMID:7477192
- PON2 (paraoxonase 2): implicated, IAGP PMID:12778447; IAGP PMID:17406108
- PPP1R15A (protein phosphatase 1 regulatory subunit 15A): implicated via orthology, IEA based on Ppp1r15a (Rno)
- PRKCD (protein kinase C delta): implicated via orthology, IEA based on Prkcd (Rno)
- PROZ (protein Z, vitamin K dependent plasma glycoprotein): implicated, IDA PMID:15879328; IAGP PMID:15879328
- PTGS2 (prostaglandin-endoperoxide synthase 2): implicated, IAGP PMID:15138244
- PTH (parathyroid hormone): marker, IEP PMID:23460043
- RETN (resistin): implicated, IAGP PMID:19269054
- RNLS (renalase, FAD dependent amine oxidase): implicated, IAGP PMID:21964580
- S100B (S100 calcium binding protein B): marker, IEP PMID:19959621 | marker via orthology, IEA based on S100b (Rno)
- SCNN1A (sodium channel epithelial 1 subunit alpha): implicated, IAGP PMID:15734793
- SELL (selectin L): implicated, IAGP PMID:21465128
- SERPINE1 (serpin family E member 1): marker, IEP PMID:11450024
- SRC (SRC proto-oncogene, non-receptor tyrosine kinase): implicated via orthology, IEA based on Src (Rno)
- TGFA (transforming growth factor alpha): implicated via orthology, IEA based on Tgfa (Rno)
- THBD (thrombomodulin): marker, IEP PMID:20581778 | implicated, IDA PMID:21645225
- TIMP1 (TIMP metallopeptidase inhibitor 1): marker via orthology, IEA based on Timp1 (Rno)
- TLR4 (toll like receptor 4): marker, IEP PMID:20001205
- TNF (tumor necrosis factor): implicated, IAGP PMID:14615367 | marker via orthology, IEA based on Tnf (Rno)
- TNFRSF11B (TNF receptor superfamily member 11b): marker, IEP PMID:17258300
- TNNI3 (troponin I3, cardiac type): marker, IEP PMID:15604421
- UCP2 (uncoupling protein 2): implicated, IMP PMID:12858170
- VCAM1 (vascular cell adhesion molecule 1): implicated, IAGP PMID:12393616
- VEGFA (vascular endothelial growth factor A): marker via orthology, IEA based on Vegfa (Rno)

Shown not to apply (3):
- IL10 : not implicated, IAGP PMID:16323614
- ITGA2 : not implicated, IAGP PMID:12871362
- MTHFR : not implicated, IAGP PMID:9840906

Further genes annotated to more specific terms (218):
CRH, CARTPT, CREB1, MIR30A, LTA, HDAC5, NPY, CXCR3, SNAP91, XRCC1, FADD, SMO, PAWR, LIG3, BHMT, TSLP, FOLH1, MIR107, GZMB, MIR21, HAS2, TOMM40, EGR4, ATP2B2, PBX1,
GAP43, PARP1, MDK, ITGA9, KCNN4, CLDN5, NR1H3, HAMP, SLC12A2, SERPINF1, IL2, IRF4, ADK, CAMK2A, AIF1, MAPK3, PRCP, EPN1, DCX, TYMS, MSI1, MTR, CASP9, GCH1, HDAC9,
HIF1A, IFNB1, ANG, HNMT, BNIP3L, CBS, AP2B1, HVCN1, H19, HTR2B, ACE2, IL7R, CALCA, CORT, PDGFRB, BECN1, MMP8, BAX, AQP4, RUNX1, F7, SOS1, NAE1, MGP, MMP14,
BRINP3, CRTC1, NQO1, ALDH2, APAF1, GSN, GRIN3B, GRPEL1, DICER1, MT3, AIFM1, CASP6, ARRB2, MIR210, PROS1, PARK7, HLA-B, MAP3K5, APOA5, BAD, EIF2S1, CALCRL, KALRN, SLC2A1, NOD2,
ERCC6, MAPT, SIRT1, FGF2, MEIS2, IL5, HMGB1, HSPA4, LIPG, CYP11B1, ELANE, GRIN2A, EGR1, DNMT3A, CRP, HNF1A, HLA-A, IL1B, TBXAS1, HTRA2, RPL28, SLPI, EPCAM, G6PD, CACNA2D1,
NFE2L2, C1QTNF6, TPCN2, HPR, ARC, MIR140, APOB, EGR2, DYNLL1, GRIN2B, MIR223, GRIN3A, ADORA1, GPNMB, IL15, ANXA1, GSK3B, NCAM1, NOTCH3, BCL2, MYRF, PARG, ADNP, SLC1A2, TNFRSF1A,
RBP4, PPP2CA, C3, MAP2, PRKCG, F5, GAPDH, NDUFA13, IGF2, PDX1, GHRL, SLC9A1, MIR29B1, SLC6A1, MAG, BNIP3, NFKBIA, GDNF, APP, PTPRZ1, CD8A, MIR383, TGFB1, NAMPT, POLB,
GLUL, PTGIS, PON1, TREM1, EPO, SERPING1, CYP2R1, CYP2E1, LTC4S, VIM, MIR145, NOX1, TLR2, HTRA1, GRIN1, UPP1, NRG1, APOE, MTOR, SOD1, CTSB, PPP1R1B, RGMA, TH, CD86,
KCNK6, CXCL10, NES, NGFR, RBFOX3, AK1, A2M, EPHB2, SCN7A, SHH, IL13, OGG1, BCAN, GHSR, PHACTR1, IREB2, CRLF2, MAPK1

Identifier: DOID:0051061
Synonyms: Acute Cerebrovascular Accident; acute cerebrovascular accidents; Acute Stroke; Acute Strokes; Apoplexy; Brain Vascular Accident
Parent terms: is a cerebrovascular disease
Child terms with annotated genes: ischemic stroke (6); brain infarction (261)
